Disease: Charcot-Marie-Tooth disease type 1E
Species: Homo sapiens
Database: Alliance of Genome Resources disease annotations
Description: A Charcot-Marie-Tooth disease type 1 that has material basis in autosomal dominant mutation in the peripheral myelin protein-22 gene (PMP22).
Identifier: DOID:0110153
Synonyms: Charcot-Marie-Tooth disease and deafness; Charcot-Marie-Tooth disease-deafness; Charcot-Marie-Tooth disease, demyelinating type 1E; Charcot-Marie-Tooth neuropathy and deafness, autosomal dominant; CMT1E; deafness with Charcot-Marie-Tooth disease
Parent terms: is a Charcot-Marie-Tooth disease type 1; is a autosomal dominant disease; is a sensorineural hearing loss
Evidence codes: IAGP association of genotype and phenotype; IEA electronic annotation

Associated genes (1):
- PMP22 (peripheral myelin protein 22): implicated, IAGP | implicated via orthology, IEA based on Pmp22 (Mmu)
